RNA-binding protein and cell line: DDX3X HepG2
Species: Homo sapiens
Database: ENCODE eCLIP, as collected in the RBP Gene Set Collection v1.0
Content: genes whose RNA carries reproducible eCLIP peaks of the protein in the named cell line

Bound RNAs (3538):
A1BG, A2M, ABAT, ABCA1, ABCA2, ABCB10, ABCB6, ABCC1, ABCD1, ABCD3, ABCD4, ABHD12, ABHD13, ABHD14A, ABHD14A-ACY1, ABHD15-AS1, ABHD16A, ABHD17B, ABHD3, ABHD6, ABI2, ABL1, ABLIM1, ACAA1, ACAA2,
ACADVL, ACAP3, ACAT1, ACAT2, ACBD6, ACER3, ACLY, ACP1, ACSL3, ACSL4, ACSL5, ACSS3, ACTG1, ACTN1, ACTR1A, ACTR1B, ACTR3, ACVR1B, ACVR2A, ACVR2B, ADAM10, ADAM15, ADAM17, ADAM9, ADAR,
ADAT3, ADCK2, ADCY6, ADCY9, ADD1, ADD3, ADGRA3, ADGRG6, ADGRL2, ADIPOR1, ADISSP, ADNP2, ADO, ADORA2B, ADPGK, ADPRS, ADRA2C, ADRM1, ADSL, AFDN, AFF1, AFF4, AFG3L2, AFP, AFTPH,
AGAP1, AGBL5, AGFG1, AGMAT, AGO1, AGO2, AGPAT1, AGPAT2, AGPAT3, AGPAT5, AGRN, AGT, AGTRAP, AHCTF1, AHCYL1, AHNAK, AHR, AHSA1, AHSG, AIFM2, AIG1, AIMP2, AJUBA, AK3, AK4,
AKAP1, AKAP11, AKAP17A, AKIRIN1, AKIRIN2, AKR7A2, AKT1, AKT1S1, AKT2, ALB, ALCAM, ALDH18A1, ALDH1B1, ALDH3A2, ALDOA, ALG1, ALG12, ALG2, ALG3, ALG5, ALG9, ALKBH5, AMBP, AMFR, AMN,
AMPD2, AMZ2, ANAPC1, ANAPC11, ANAPC16, ANAPC5, ANG, ANGPTL8, ANKH, ANKHD1, ANKHD1-EIF4EBP3, ANKLE2, ANKRD11, ANKRD13A, ANKRD40, ANKRD9, ANLN, ANO6, ANO7, ANPEP, ANTKMT, ANTXR1, ANTXR2, ANXA11, ANXA4,
ANXA5, ANXA6, AOPEP, AP1AR, AP1M1, AP2A1, AP2S1, AP3D1, AP3S1, APAF1, APH1A, API5, APLP2, APMAP, APOA1, APOA2, APOB, APOC1, APOC2, APOC3, APOC4-APOC2, APOE, APOH, APOL1, APOM,
APP, APPL1, APRT, AQP11, ARAP1, ARCN1, AREL1, ARF1, ARF3, ARF4, ARF5, ARF6, ARFGEF1, ARFIP2, ARHGAP1, ARHGAP12, ARHGAP21, ARHGAP29, ARHGAP35, ARHGAP5, ARHGDIA, ARHGEF12, ARHGEF28, ARID1A, ARID3A,
ARIH2, ARK2N, ARL10, ARL2BP, ARL5A, ARL5B, ARL6IP1, ARL6IP4, ARL6IP6, ARL8B, ARLN, ARMC1, ARMC10, ARPC1A, ARPC1B, ARPC2, ARPC5, ARPC5L, ARPP19, ARRB1, ARSB, ARSI, ASAH1, ASAP2, ASB1,
ASCC3, ASGR1, ASGR2, ASMER1, ASPH, ASPHD1, ASPSCR1, ASRGL1, ASS1, ATAD3A, ATE1, ATG101, ATG13, ATG9A, ATIC, ATMIN, ATN1, ATOX1, ATP11A, ATP11B, ATP11C, ATP13A1, ATP13A2, ATP13A3, ATP1A1,
ATP1B1, ATP1B3, ATP2A2, ATP2B1, ATP2C1, ATP5F1A, ATP5F1B, ATP5F1C, ATP5F1D, ATP5F1E, ATP5MC2, ATP5MC3, ATP5MG, ATP5PB, ATP5PF, ATP5PO, ATP6AP1, ATP6AP2, ATP6V0A2, ATP6V0B, ATP6V0C, ATP6V0E1, ATP6V0E2, ATP6V1F, ATP6V1G1,
ATP7B, ATP8B2, ATP9A, ATPAF1, ATRAID, ATRN, ATXN10, ATXN1L, ATXN7L3, AUP1, AURKA, AURKAIP1, AVL9, AVPI1, AXIN1, AXIN2, B2M, B3GALNT2, B3GALT6, B3GAT3, B3GNT2, B4GALNT4, B4GALT1, B4GALT2, B4GALT5,
B4GALT7, B4GAT1, BACC1, BAG1, BAG6, BAMBI, BAP1, BAX, BAZ2A, BBLN, BBS2, BCAM, BCAP29, BCAP31, BCAR1, BCKDK, BCL2L1, BCL2L12, BCL2L2, BCL2L2-PABPN1, BCL7B, BCL7C, BCOR, BCR, BDP1,
BECN1, BET1L, BEX1, BEX3, BFAR, BICD2, BID, BIRC2, BIRC6, BIVM, BIVM-ERCC5, BLCAP, BLOC1S5-TXNDC5, BLTP1, BLTP2, BLTP3B, BMAL2, BMI1, BMP4, BMPR1A, BMPR2, BNIP2, BNIP3, BNIP3L, BOD1,
BOK, BOLA3, BPIFB2, BPNT2, BRCA2, BRD2, BRD3, BRD4, BRD7, BRI3, BRI3BP, BRPF3, BSG, BTBD1, BTBD2, BTBD3, BTBD7, BTF3, BTG1, BTG3, BTN2A1, BZW1, C11orf24, C12orf75, C15orf61,
C18orf32, C19orf12, C1GALT1, C1orf115, C1orf122, C1QBP, C1S, C2, C20orf204, C22orf39, C2CD2, C2orf68, C2orf69, C2orf72, C3, C4A, C5, C5orf15, C5orf24, C6orf120, C6orf62, C6orf89, C8orf82, C9orf40, CAB39,
CABIN1, CABLES1, CACFD1, CACYBP, CADM1, CADM4, CALM1, CALM3, CALR, CALU, CAMK1, CAMK2D, CAMK2N1, CAMKK2, CAMLG, CAMSAP3, CAND1, CANT1, CANX, CAPN10, CAPN15, CAPN7, CAPNS1, CARD10, CARD19,
CARM1, CARS2, CASD1, CASK, CBFB, CBL, CBX1, CBX2, CBX4, CCDC106, CCDC117, CCDC47, CCDC50, CCDC57, CCDC69, CCDC85B, CCDC85C, CCDC88A, CCDC88C, CCL20, CCN2, CCNA2, CCNG1, CCNG2, CCNI,
CCNY, CCNYL1, CCPG1, CCSER2, CCT5, CCT7, CCZ1P1, CD151, CD164, CD276, CD2AP, CD302, CD320, CD46, CD55, CD59, CD63, CD68, CD7, CD74, CD99, CDC34, CDC42BPA, CDC42BPB, CDC42EP1,
CDC42EP4, CDC50A, CDC6, CDCA4, CDCA5, CDH2, CDHR2, CDHR3, CDIP1, CDIPT, CDK12, CDK16, CDK2, CDK2AP1, CDK2AP2, CDK4, CDK6, CDKN1B, CDON, CDR2, CDS2, CDV3, CEACAM1, CEBPA, CEBPB,
CEBPG, CELSR2, CEMIP2, CENPA, CENPB, CENPBD1P, CENPV, CENPX, CEP350, CEP55, CERCAM, CERK, CERS1, CERS2, CERS4, CERS5, CERS6, CES1, CES2, CFAP298, CFAP298-TCP10L, CFAP97, CFB, CFDP1, CFL1,
CGGBP1, CGREF1, CHAF1A, CHAMP1, CHCHD1, CHCHD10, CHCHD2, CHCHD3, CHCHD5, CHD1, CHD4, CHD7, CHDH, CHERP, CHFR, CHIC2, CHID1, CHKA, CHML, CHMP1A, CHMP3, CHMP4B, CHMP7, CHPF, CHPF2,
CHPT1, CHRAC1, CHRNA5, CHST10, CHST12, CHST13, CHST14, CHST15, CHST3, CHSY1, CHTF8, CHUK, CIAO1, CIAO2A, CIAO2B, CIB1, CILK1, CISD2, CISD3, CKAP4, CKB, CKLF, CKLF-CMTM1, CKS2, CLCN2,
CLCN3, CLCN7, CLDN1, CLDN12, CLDN4, CLIC1, CLIC4, CLINT1, CLIP2, CLK2, CLN5, CLN6, CLN8, CLPP, CLPTM1, CLPTM1L, CLPX, CLSTN1, CLSTN3, CLTA, CLTB, CLTC, CLU, CLUH, CMAS,
CMC2, CMIP, CMPK1, CMTM4, CMTM6, CMTM7, CMTM8, CNBP, CNIH1, CNIH4, CNKSR3, CNN3, CNNM3, CNNM4, CNOT1, CNOT11, CNOT7, CNOT9, CNP, CNPY2, CNPY3, COA6, COA8, COASY, COBLL1,
COCH, COG8, COL18A1, COL26A1, COL2A1, COL9A3, COLGALT1, COMMD3-BMI1, COMMD7, COMT, COPB1, COPRS, COPS3, COPS9, COQ2, COQ7, COQ9, CORO1C, CORO7-PAM16, COX16, COX18, COX4I1, COX5A, COX5B, COX6A1,
COX6B1, COX6C, COX7A2, COX7C, COX8A, COXFA4, CP, CPB2, CPD, CPE, CPN2, CPNE1, CPNE2, CPQ, CPSF1, CPSF2, CPTP, CPVL, CRAT, CRB3, CREB3, CREB3L2, CREBBP, CREG1, CRELD2,
CRIM1, CRIP1, CRK, CRKL, CRLF1, CRLS1, CRTAP, CRYL1, CSDE1, CSE1L, CSF1, CSK, CSNK1A1, CSNK1D, CSNK1E, CSNK1G2, CSNK2A1, CSNK2B, CST3, CSTB, CTBP1, CTBP1-DT, CTCF, CTDNEP1, CTDP1,
CTDSP1, CTDSP2, CTDSPL, CTHRC1, CTNNAL1, CTNNB1, CTNNBIP1, CTNND1, CTSA, CTSB, CTSC, CTSD, CTSH, CTSL, CTTN, CUL1, CUL3, CUL4A, CUL7, CUTA, CX3CL1, CXADR, CXCL16, CXXC5, CYB5A,
CYB5R3, CYB5R4, CYBA, CYBC1, CYC1, CYFIP2, CYP27A1, CYP51A1, CYRIB, DAD1, DAG1, DAGLB, DANCR, DAP, DAPK1, DAZAP1, DBI, DBNDD1, DBNDD2, DCAF11, DCAF16, DCBLD1, DCBLD2, DCP2, DCTD,
DCTN1, DCTPP1, DCXR, DDB1, DDHD2, DDIT4, DDOST, DDR1, DDRGK1, DDX17, DDX19A, DDX3X, DDX42, DDX46, DEGS1, DEK, DENND10, DENND5A, DENND5B, DENR, DEPDC1B, DERL1, DERL2, DERPC, DESI1,
DESI2, DEXI, DGAT1, DGAT2, DGCR2, DGCR6L, DGCR8, DGKG, DGKZ, DHCR24, DHCR7, DHRS13, DHRS3, DHRS7, DHRSX, DHX33, DIAPH1, DICER1, DIDO1, DIO1, DIP2A, DIPK2A, DKC1, DKK1, DLC1,
DLGAP4, DLK1, DNAAF2, DNAAF4-CCPG1, DNAJB1, DNAJB11, DNAJB9, DNAJC1, DNAJC10, DNAJC14, DNAJC15, DNAJC19, DNAJC21, DNAJC22, DNAJC25, DNAJC25-GNG10, DNAJC3, DNAJC4, DNAJC5, DNAJC9, DNM2, DNPH1, DNTTIP1, DOK4, DOK6,
DOLK, DPAGT1, DPP4, DPP9, DPY19L1, DPY19L3, DPY19L4, DR1, DRAM1, DSC2, DSG2, DSP, DST, DTD1, DTD2, DTYMK, DUS1L, DUS4L-BCAP29, DUSP22, DUSP3, DUSP6, DUSP7, DUSP9, DUT, DVL1,
DVL3, DYM, DYNC1H1, DYNC1LI2, DYNC2I2, DYNLL1, DYNLL2, DYRK1A, DYRK2, DZIP1, E2F1, E2F4, EBLN3P, EBP, EBPL, ECE1, ECHS1, EDA, EDC4, EDEM1, EDEM2, EDEM3, EEF1B2, EFCAB14, EFHC1,
EFNA1, EFNA2, EFR3A, EGFR, EGLN1, EGLN3, EHBP1, EHBP1L1, EHD1, EI24, EIF2AK1, EIF2AK3, EIF2AK4, EIF3A, EIF3B, EIF3K, EIF4EBP1, EIF4G1, EIF4G2, EIF5, EIF5A, ELAC2, ELF2, ELK4, ELOB,
ELOC, ELOVL1, ELOVL2, ELOVL5, ELOVL6, ELP1, ELP5, EMC1, EMC4, EMC6, EMC7, EMC8, EMC9, EMD, EMILIN1, EML4, EMP2, ENAH, ENC1, ENDOD1, ENO1, ENPP1, ENTPD2, ENTPD4, ENTPD6,
ENTPD7, ENTR1, ENTREP2, ENTREP3, EOLA2, EP300, EPAS1, EPB41L1, EPB41L5, EPCAM, EPDR1, EPHA2, EPHB4, EPN1, EPOP, ERAL1, ERBB2, ERBB3, ERF, ERG28, ERGIC1, ERGIC3, ERI3, ERLEC1, ERLIN1,
ERLIN2, ERMP1, ERN1, ERO1A, ERP44, ERRFI1, ESPN, ESYT1, ESYT2, ETF1, ETFA, ETFB, ETHE1, ETS2, ETV4, ETV5, EVA1A, EVI5, EXOC5, EXOC7, EXOSC6, EXT1, EXT2, EXTL3, F10,
F11R, F2, F2RL1, F5, FAABTP, FAAP100, FAAP20, FABP1, FADS1, FADS2, FADS3, FAF1, FAHD2A, FAM107B, FAM120A, FAM120AOS, FAM162A, FAM168B, FAM171A1, FAM171A2, FAM174C, FAM177A1, FAM20A, FAM20B, FAM20C,
FAM217B, FAM222A, FAM234A, FAM3A, FAM3B, FAM3C, FAM53B, FAM76B, FAM8A1, FAM91A1, FARP1, FAT1, FBH1, FBL, FBLN1, FBRS, FBRSL1, FBXL19, FBXL4, FBXO16, FBXO33, FBXO45, FBXO7, FBXO9, FBXW11,
FBXW2, FBXW4, FBXW5, FCGRT, FDFT1, FDX1, FEM1B, FEN1, FERMT1, FGA, FGD5-AS1, FGFR1, FGFR3, FGFR4, FGFRL1, FGG, FGL1, FIBP, FIS1, FITM2, FKBP10, FKBP1A, FKBP1B, FKBP2, FKBP3,
FKBP4, FKBP5, FKBP8, FKBP9, FLNA, FLOT1, FLOT2, FLVCR1, FMC1-LUC7L2, FMR1, FN1, FNIP2, FOSL2, FOXA1, FOXA3, FOXK2, FOXM1, FOXN2, FOXN3, FOXP4, FOXQ1, FOXRED2, FRAS1, FSCN1, FST,
FTL, FUBP3, FUCA1, FUCA2, FURIN, FUS, FXN, FZD4, FZD5, FZR1, G3BP1, G3BP2, G6PC3, GAA, GABARAPL2, GABPB1, GABPB1-IT1, GADD45GIP1, GAL3ST1, GALK1, GALNS, GALNT1, GALNT10, GALNT11, GALNT2,
GAMT, GAPDH, GASK1B, GATA2-AS1, GATA4, GATAD2A, GATD1-DT, GBA2, GBE1, GCAT, GCC1, GCHFR, GCLC, GCSH, GDE1, GDF1, GDF15, GDF7, GDPD5, GET1, GET1-SH3BGR, GET4, GFOD2, GFOD3P, GGA2,
GGCX, GGH, GGT1, GHITM, GID8, GINM1, GINS2, GIT1, GJD3-AS1, GLB1, GLCE, GLDC, GLG1, GLMP, GLO1, GLRX5, GLT8D1, GLTP, GLTPD2, GLUD1, GLUL, GLYCTK, GMCL1, GMDS-DT, GMPPA,
GMPS, GNA11, GNA12, GNA13, GNAI2, GNAQ, GNAS, GNAZ, GNB1, GNB2, GNG4, GNG5, GNPNAT1, GNPTAB, GNPTG, GNS, GOLGA3, GOLGA4, GOLGA5, GOLGB1, GOLIM4, GOLM2, GOLPH3, GOLT1B, GOPC,
GORASP2, GPAA1, GPAT4, GPBP1L1, GPC1, GPC3, GPC6, GPER1, GPHRA, GPI, GPR108, GPR137, GPR157, GPR160, GPR35, GPRC5C, GPT2, GPX1, GPX3, GPX4, GRAMD1A, GRAMD4, GRB2, GREB1, GRINA,
GRK2, GRK3, GRK6, GRN, GRSF1, GSK3A, GSK3B, GSN, GSPT1, GSR, GSTO1, GTF2A1, GTF2A2, GTF2F1, GTF2I, GTF2IRD1, GTF3A, GTF3C2, GTF3C4, GTPBP6, GTSE1, GUCD1, GUK1, GUSB, GXYLT1,
H1-0, H1-10, H2AC13, H2AC14, H2AC4, H2AC6, H2AX, H2AZ1, H2AZ2, H3-3B, H4C3, H6PD, HABP4, HACD1, HACD2, HACD3, HACL2, HAGH, HAGLR, HAPSTR1, HAUS4, HCFC1, HDAC2, HDDC2, HDGF,
HDHD3, HDLBP, HEBP2, HECTD1, HEG1, HEPACAM, HERPUD1, HERPUD2, HES4, HES6, HEXA, HEXB, HEXIM1, HGSNAT, HHEX, HIBADH, HIF1A, HIF1AN, HIGD1A, HIGD2A, HINT1, HINT2, HIPK2, HIPK3, HIRA,
HK2, HLA-A, HLA-B, HLA-C, HLA-E, HLF, HM13, HMG20B, HMGA1, HMGB2, HMGCR, HMGN1, HMGXB3, HNF4A, HNRNPA0, HNRNPA2B1, HNRNPAB, HNRNPD, HNRNPDL, HNRNPF, HNRNPR, HNRNPU, HNRNPUL1, HNRNPUL2, HNRNPUL2-BSCL2,
HOMER1, HOMER3, HOMEZ, HOOK1, HOOK2, HOOK3, HP, HPCAL1, HPN, HPS1, HPS3, HS1BP3, HS2ST1, HS3ST3B1, HS6ST1, HSBP1, HSD11B2, HSD17B11, HSD17B12, HSD3B7, HSDL1, HSF1, HSP90AA1, HSP90AB1, HSP90B1,
HSPA14, HSPA1B, HSPA4, HSPA5, HSPD1, HSPE1, HSPG2, HSPH1, HTATSF1, HTRA2, HTT, HUWE1, HYAL1, HYAL2, HYOU1, IARS2, ICAM1, ICE1, ICMT, ID2, ID3, IDH1, IDH2, IER2, IER3IP1,
IFNAR1, IFNAR2, IFNAR2-IL10RB, IFNGR1, IFNGR2, IFT25, IGDCC3, IGF1R, IGF2, IGF2BP1, IGF2BP2, IGF2R, IGFBP1, IGFBP4, IGSF1, IGSF8, IKBIP, IL10RB, IL13RA1, IL17RB, IL17RC, IL1R1, IL1RAP, IL27RA, IL32,
IL6R, IL6ST, ILF3-DT, ILK, ILKAP, ILRUN, IMMP1L, IMMT, IMP3, IMP4, IMPA2, INCENP, INF2, ING1, INPP5A, INPPL1, INS-IGF2, INSIG2, INSR, INTS1, INTS10, INTS14, IP6K1, IPO7, IQGAP1,
IQSEC1, IRAK1, IRF2BP1, IRF2BP2, IRF2BPL, IRS1, IRX3, ISCA2, ISCU, ISOC1, ISOC2, IST1, ISY1-RAB43, ITFG1, ITGA1, ITGA2, ITGA6, ITGAV, ITGB1, ITGB1BP1, ITGB5, ITIH2, ITIH3, ITIH5, ITM2B,
ITM2C, ITPK1, ITPKA, ITPR2, ITPRID2, ITPRIPL2, IVNS1ABP, JAG1, JAGN1, JAK1, JMJD4, JOSD1, JPT1, JTB, JUND, KANK4, KANSL1, KAT14, KAT8, KATNB1, KAZN, KBTBD2, KCMF1, KCTD20, KCTD3,
KDELR1, KDELR2, KDELR3, KDM2B, KDM3B, KDM5C, KDM7A, KDSR, KEAP1, KHK, KHNYN, KHSRP, KIAA0319L, KIAA1191, KIAA1549, KIAA1958, KIAA2013, KIF13A, KIF1B, KIF1C, KIF3B, KIF5B, KIFC3, KISS1R, KLC1,
KLC4, KLF10, KLF3, KLHDC2, KLHDC3, KLHL12, KLHL2, KLHL21, KLHL23, KLHL36, KLHL7, KRT10, KRT19, KRTCAP2, KTN1, LAMA5, LAMB1, LAMB2, LAMC1, LAMP1, LAMP2, LAMTOR1, LAMTOR4, LAMTOR5, LAPTM4A,
LAPTM4B, LARGE1, LARGE2, LARP1, LASP1, LATS1, LBR, LCLAT1, LDB1, LDHA, LDLR, LEMD2, LEPR, LEPROT, LEPROTL1, LETM1, LGALS3BP, LGMN, LGR4, LGR5, LHFPL2, LIFR, LIMD1, LIME1, LIN54,
LINC00205, LINC00261, LINC00667, LINC01118, LINC01226, LINC02289, LINC03037, LIPA, LLGL1, LMAN1, LMAN2, LMBR1, LMF2, LMNB2, LMO4, LMTK2, LNPEP, LNPK, LONP1, LONRF1, LOX, LPCAT1, LPCAT2, LPCAT3, LPCAT4,
LPGAT1, LRBA, LRIF1, LRIG1, LRP1, LRP10, LRP11, LRP3, LRP5, LRP6, LRP8, LRPAP1, LRPPRC, LRRC1, LRRC20, LRRC3, LRRC42, LRRC45, LRRC58, LRRC59, LRRC61, LRRC75B, LRRC8A, LRRC8B, LRRFIP1,
LRRFIP2, LSM1, LSM10, LSM12, LSM14A, LSM14B, LSM2, LSM4, LSR, LTAP1, LTBP3, LTBR, LUC7L2, LY6E, LY75-CD302, LYPLA1, LYRM1, LYRM4, LYSET, LYZ, LZTS2, LZTS3, M6PR, MACF1, MACO1,
MACROH2A1, MAD2L2, MAF1, MAFK, MAGED1, MAGED2, MAGEF1, MAGI2-AS3, MAIP1, MAL2, MALSU1, MALT1, MAML1, MAN1A1, MAN1A2, MAN1B1, MAN2A1, MAN2A2, MAN2B1, MAN2B2, MANEA, MANEAL, MANF, MANSC1, MAP2K1,
MAP2K2, MAP3K11, MAP3K2, MAP3K3, MAP3K7, MAP4K3, MAP4K3-DT, MAP4K4, MAPK1, MAPK14, MAPK3, MAPK9, MAPKAP1, MAPKAPK2, MARCHF2, MARCHF5, MARCHF8, MARCKSL1, MARVELD2, MATN3, MATR3, MAVS, MAZ, MBD1, MBD3,
MBNL3, MBOAT7, MBTPS1, MBTPS2, MC1R, MCAM, MCCC2, MCFD2, MCM3, MCM3AP, MCM4, MCMBP, MCRIP1, MCUR1, MDK, MDN1, MEA1, MED1, MED13, MED13L, MED25, MEGF8, MEN1, MERTK, MESD,
MEST, MET, METRN, METTL17, METTL21A, METTL26, METTL5, METTL9, MEX3D, MFAP3, MFF, MFGE8, MFHAS1, MFSD12, MFSD2B, MGAT1, MGAT2, MGAT4A, MGAT4B, MGAT5, MGRN1, MGST1, MIA2, MIA3, MIB2,
MICALL1, MICOS13, MIDN, MIEF1, MIEN1, MIF, MIMS1, MIMS2, MINK1, MIR1281, MIR1915HG, MIR3605, MIR3615, MIR3652, MIR3917, MIR4442, MIR4523, MIR4687, MIR4707, MIR5703, MIR611, MIR639, MIR6869, MKI67, MKKS,
MKNK2, MLEC, MLF2, MLST8, MLXIP, MMAB, MMD, MMP11, MMP15, MOAP1, MOB1A, MOCOS, MOGS, MON2, MORC4, MOSMO, MPC1, MPC2, MPG, MPP7, MPST, MPV17L, MPZL1, MPZL2, MRGBP,
MRPL10, MRPL11, MRPL12, MRPL14, MRPL15, MRPL17, MRPL20, MRPL20-AS1, MRPL3, MRPL32, MRPL33, MRPL34, MRPL37, MRPL38, MRPL4, MRPL40, MRPL41, MRPL43, MRPL51, MRPL52, MRPL57, MRPS12, MRPS15, MRPS16, MRPS18A,
MRPS24, MRPS25, MRPS26, MRPS34, MRPS5, MRPS6, MRS2, MSANTD7, MSH6, MSI2, MSL1, MSL2, MSMO1, MSX1, MTA2, MTARC1, MTCH1, MTCH2, MTDH, MTFP1, MTLN, MTMR12, MTMR14, MTMR4, MTOR,
MTPN, MTR, MTSS1, MTSS2, MTX1, MUL1, MVK, MXD3, MXD4, MXRA8, MYADM, MYBL2, MYC, MYDGF, MYH10, MYH9, MYL12B, MYO18A, MYO1B, MYO1C, MYO5B, MYORG, MYRF, MZT2A, MZT2B,
N4BP1, N4BP2, NAA50, NAAA, NAB1, NACC1, NADK, NADK2, NAE1, NAGA, NAGLU, NAGPA, NANS, NAP1L4, NARF, NASP, NAT14, NAXE, NBPF1, NCBP2AS2, NCK2, NCKAP1, NCLN, NCOA3, NCOA4,
NCOA6, NCOR1, NCOR2, NCSTN, NDC1, NDFIP1, NDFIP2, NDRG1, NDST1, NDST2, NDUFA1, NDUFA10, NDUFA11, NDUFA13, NDUFA6, NDUFA7, NDUFA8, NDUFAB1, NDUFAF6, NDUFAF8, NDUFB1, NDUFB10, NDUFB11, NDUFB2, NDUFB7,
NDUFB8, NDUFB9, NDUFC1, NDUFC2, NDUFC2-KCTD14, NDUFS1, NDUFS3, NDUFS5, NDUFS6, NDUFS7, NDUFS8, NDUFV1, NDUFV2, NDUFV3, NECTIN1, NECTIN2, NECTIN3, NEDD4L, NEK6, NEK7, NELFB, NELFE, NEMP2, NENF, NEO1,
NET1, NETO2, NEU1, NF2, NFATC3, NFE2L1, NFE2L2, NFE2L3, NFIL3, NFKB1, NFKBIA, NHERF1, NHERF2, NHSL3, NIBAN2, NID1, NIN, NINJ1, NIPA1, NIPA2, NIPSNAP1, NIPSNAP2, NKD1, NLN, NMB,
NME1, NME1-NME2, NME2, NME4, NMRAL1, NOL4L, NOL7, NOMO2, NORAD, NOTUM, NPAS2, NPC1, NPC1L1, NPC2, NPLOC4, NPM3, NPNT, NPTN, NQO1, NQO2, NR2F6, NR5A1, NR6A1, NRBP1, NRDC,
NREP, NRIP1, NSA2, NSD3, NSMCE3, NSMF, NSUN2, NT5C1B-RDH14, NT5DC2, NT5E, NTAN1, NUCB2, NUDC, NUDCD2, NUDT15, NUDT16, NUDT21, NUDT22, NUDT3, NUDT4, NUDT8, NUDT9, NUP133, NUP153, NUP188,
NUP210, NUP58, NUP98, NUS1, NUTF2, NXN, NXPE3, NXT1, OAF, OAZ1, OBSL1, OCLN, ODC1, OGFOD3, OIP5-AS1, OLA1, OPA1, OPN3, ORAI1, ORAI3, ORMDL1, ORMDL3, OS9, OSBPL3, OSBPL8,
OSBPL9, OSMR, OST4, OSTC, OSTM1, OTUD4, OXLD1, OXNAD1, OXSR1, P2RX5-TAX1BP3, P3H1, P3H4, P4HA1, P4HA2, P4HB, PA2G4, PABPC1, PABPC4, PACS2, PAFAH1B1, PAFAH1B2, PAGR1, PAICS, PAIP1, PAIP2,
PALB2, PAM, PAM16, PANK1, PANK3, PANX1, PAPOLA, PAQR3, PAQR4, PAQR8, PAQR9, PARD3, PARD6B, PARD6G, PARK7, PARN, PARP1, PATZ1, PAXIP1-DT, PBRM1, PBX2, PCBD1, PCGF5, PCK2, PCM1,
PCMT1, PCMTD1, PCNA, PCNX1, PCNX3, PCNX4, PCSK1N, PCSK6, PCSK9, PCTP, PCYOX1, PCYT2, PDCD2, PDCD5, PDCD6, PDCD6-AHRR, PDCD6P1, PDE3B, PDE6D, PDF, PDGFC, PDHA1, PDHB, PDIA3, PDIA3P2,
PDIA4, PDIA5, PDIA6, PDK1, PDK2, PDK3, PDLIM2, PDS5A, PDXDC1, PDXK, PDXP, PDZD8, PEBP1, PECR, PEDS1, PEDS1-UBE2V1, PEG10, PEG3, PELO, PEMT, PERP, PET117, PEX13, PFKL, PFN1,
PFN2, PGAM1, PGAM5, PGAP6, PGC, PGF, PGK1, PGLS, PGM1, PGP, PGPEP1, PGRMC1, PHAF1, PHB2, PHC2, PHF1, PHF14, PHF3, PHF8, PHLDA1, PHLDA3, PHPT1, PHYH, PI4K2B, PI4KA,
PI4KB, PICALM, PIEZO1, PIEZO2, PIGF, PIGG, PIGH, PIGK, PIGQ, PIGS, PIGT, PIGU, PIGX, PIGY, PIGZ, PIH1D1, PIK3CA, PIK3CB, PIK3R2, PIK3R4, PIM3, PINK1, PIP4K2B, PIP5K1C, PIPOX,
PITX1, PJA2, PKDCC, PKIG, PKN1, PKN2, PKP3, PKP4, PLA2G12A, PLAGL2, PLBD2, PLCB1, PLCG1, PLD3, PLEKHA1, PLEKHA8, PLEKHJ1, PLEKHM2, PLEKHO1, PLIN2, PLLP, PLOD1, PLOD2, PLOD3, PLPP1,
PLPP3, PLPP5, PLPP6, PLXNA1, PLXNB1, PLXNB2, PLXND1, PNKD, PNKP, PNPLA2, PNPLA4, PNPO, PODXL2, POFUT1, POFUT2, POFUT4, POGLUT1, POGLUT2, POGLUT3, POLDIP2, POLE4, POLG, POLR2A, POLR2C, POLR2D,
POLR2F, POLR2J, POLR3E, POLRMT, POMGNT1, POMGNT2, POMK, POMT1, PON2, POP7, PPA1, PPA2, PPARA, PPCS, PPFIA1, PPIB, PPIC, PPID, PPM1B, PPM1D, PPM1G, PPM1H, PPP1CA, PPP1CB, PPP1CC,
PPP1R14B, PPP1R15B, PPP1R2, PPP1R21, PPP1R26, PPP1R9B, PPP2CA, PPP2CB, PPP2R2D, PPP2R5A, PPP2R5D, PPP3CA, PPP3R1, PPP4C, PPP4R1, PPP4R3A, PPP4R3B, PPP6R1, PPP6R2, PPT1, PPT2, PPT2-EGFL8, PPTC7, PRADC1, PRAG1,
PRCP, PRDX2, PRDX3, PRDX4, PRDX5, PRDX6, PREB, PRELID1, PRELID2, PRELID3B, PRKACA, PRKAR1A, PRKAR2A, PRKCSH, PRKD3, PRKDC, PRKRA, PRMT2, PRMT2IP, PRNP, PROS1, PRPF6, PRPF8, PRPSAP1, PRPSAP2,
PRRC2A, PRRC2B, PRRC2C, PRTG, PRUNE1, PRXL2A, PRXL2B, PRXL2C, PSAP, PSIP1, PSKH1, PSMA2, PSMA6, PSMA7, PSMB1, PSMB2, PSMB5, PSMD13, PSMD14, PSMD3, PSMD7, PSME1, PSME2, PSME3, PSME4,
PSMF1, PSMG1, PSMG3, PSMG4, PSPH, PTBP1, PTDSS1, PTDSS2, PTEN, PTGES2, PTGES3, PTGR3, PTK7, PTMS, PTP4A2, PTPMT1, PTPN1, PTPN11, PTPN12, PTPN18, PTPN2, PTPN23, PTPN9, PTPRA, PTPRF,
PTPRG, PTPRK, PTPRM, PTPRN2, PTPRS, PTPRU, PTRHD1, PTTG1IP, PUM2, PUS1, PUS7, PVR, PXDC1, PXMP2, PXN, PYCR1, PYGO2, PYURF, QDPR, QKI, QPCTL, QSOX1, QSOX2, R3HDM4, RAB10,
RAB11FIP4, RAB11FIP5, RAB12, RAB1A, RAB1B, RAB20, RAB21, RAB22A, RAB24, RAB2A, RAB32, RAB3D, RAB40C, RAB42, RAB43, RAB4A, RAB5C, RAB5IF, RAB6A, RAB7A, RABEPK, RABL6, RAC1, RAD17, RAD23A,
RAD23B, RAD50, RAD51C, RAF1, RAI1, RALY, RAN, RANBP1, RANBP2, RAP1B, RAP2A, RAP2B, RAP2C, RAPGEF1, RARRES2, RASA3, RASL10B, RASSF3, RB1, RB1CC1, RBBP6, RBBP7, RBCK1, RBFA, RBL2,
RBM12, RBM15B, RBM17, RBM38, RBM42, RBMS1, RBMX, RBP4, RC3H2, RCC1L, RCE1, RCN1, RCN2, RDH10, RDH11, RDH14, REEP3, REEP4, REEP5, REEP6, RELL1, RELN, REPIN1, REPS1, RER1,
REST, RETREG2, RETREG3, RETSAT, REXO1, REXO2, REXO4, RFK, RFLNA, RFNG, RFT1, RGMB, RHBDD2, RHBDD3, RHOA, RHOB, RHOBTB3, RHOC, RHOF, RIC1, RIMKLA, RING1, RITA1, RMDN1, RMDN3,
RMND5A, RMND5B, RNASE4, RNASEH1, RNASEH2A, RNASEK, RNASEK-C17orf49, RNASET2, RNF10, RNF103, RNF103-CHMP3, RNF11, RNF115, RNF126, RNF128, RNF13, RNF130, RNF139, RNF144A, RNF145, RNF149, RNF167, RNF170, RNF187, RNF220,
RNF26, RNF31, RNF4, RNF41, RNF44, RNF7, RNPEP, RNPEPL1, RO60, ROBO1, ROCK1, ROCK2, ROMO1, RPA1, RPIA, RPL13, RPL15, RPL17, RPL17-C18orf32, RPL18, RPL19, RPL22L1, RPL24, RPL27, RPL27A,
RPL28, RPL30, RPL32, RPL35A, RPL36, RPL37A, RPL4, RPL41, RPL8, RPLP0, RPLP1, RPN1, RPN2, RPRD1A, RPS10-NUDT3, RPS12, RPS14, RPS16, RPS17, RPS18, RPS19BP1, RPS2, RPS20, RPS21, RPS27A,
RPS27L, RPS28, RPS29, RPS3, RPS5, RPS6, RPS6KA1, RPS6KA3, RPS6KB2, RPS7, RPS9, RPTOR, RRAGA, RRAS2, RRBP1, RRM2, RRP1B, RSAD1, RSKR, RSL1D1, RSPRY1, RTF2, RTKN, RTN4, RTRAF,
RWDD1, RXRA, RYK, S100P, SACK1H, SACS, SAE1, SAMD1, SAMD4B, SAMD8, SAP30, SAP30L, SAPCD2, SAR1A, SARAF, SBF1, SC5D, SCAF11, SCAF4, SCAF8, SCAMP1, SCAMP2, SCAMP3, SCAMP4, SCAMP5,
SCAND1, SCAP, SCARA3, SCARB1, SCARB2, SCARF2, SCCPDH, SCD, SCLY, SCML1, SCN9A, SCOC, SCRN1, SDAD1, SDC1, SDC2, SDC4, SDF2, SDF2L1, SDF4, SDHA, SDHAP3, SEC11A, SEC11C, SEC22C,
SEC23A, SEC23B, SEC24A, SEC24D, SEC61A1, SEC61B, SEC61G, SEC63, SECISBP2, SEH1L, SEL1L, SELENOF, SELENOH, SELENOI, SELENOK, SELENON, SELENOP, SELENOS, SELENOT, SELENOW, SEMA3B, SEMA3F, SEMA3G, SEMA4C, SEMA4F,
SEMA4G, SEMA6A, SEMA6B, SENP2, SENP3, SENP5, SENP6, SEPHS1, SEPHS2, SEPTIN11, SEPTIN2, SEPTIN8, SEPTIN9, SERBP1, SERF2, SERINC1, SERINC2, SERINC3, SERINC5, SERP1, SERPINA1, SERPINA11, SERPINA3, SERPINA5, SERPINA7,
SERPINB9, SERPINE1, SERPINE2, SERPINF1, SERPINF2, SERPINH1, SERTAD2, SESN1, SESTD1, SET, SETD3, SETD5, SEZ6L2, SF3B3, SF3B5, SFT2D1, SFT2D2, SGCE, SGMS1, SGPL1, SGPP1, SGSH, SH2B3, SH3BGRL2, SH3BP4,
SH3D19, SH3GL1, SH3PXD2A, SHB, SHC1, SHISA5, SHKBP1, SHMT1, SIAH1, SIAH2, SIGMAR1, SIL1, SIRPA, SIVA1, SKP2, SLBP, SLC10A3, SLC11A2, SLC12A2, SLC12A9, SLC13A3, SLC16A1, SLC16A13, SLC16A3, SLC17A5,
SLC17A9, SLC18B1, SLC19A1, SLC19A2, SLC1A4, SLC1A5, SLC20A1, SLC20A2, SLC22A23, SLC22A3, SLC22A31, SLC22A5, SLC23A2, SLC25A1, SLC25A10, SLC25A11, SLC25A23, SLC25A3, SLC25A30, SLC25A32, SLC25A33, SLC25A36, SLC25A39, SLC25A4, SLC25A42,
SLC25A46, SLC26A1, SLC26A6, SLC27A2, SLC27A4, SLC29A1, SLC29A4, SLC2A1, SLC2A13, SLC2A3, SLC2A4, SLC2A4RG, SLC2A8, SLC30A1, SLC30A10, SLC30A5, SLC30A7, SLC30A9, SLC33A1, SLC35A2, SLC35A3, SLC35B1, SLC35B2, SLC35D1, SLC35D2,
SLC35E1, SLC35F2, SLC35F5, SLC35F6, SLC35H1, SLC36A1, SLC38A1, SLC38A10, SLC38A12, SLC38A2, SLC38A5, SLC39A1, SLC39A13, SLC39A14, SLC39A3, SLC39A4, SLC39A5, SLC39A6, SLC39A7, SLC39A9, SLC3A2, SLC41A3, SLC43A1, SLC43A2, SLC44A1,
SLC46A1, SLC47A1, SLC49A4, SLC4A2, SLC52A2, SLC5A3, SLC5A6, SLC60A2, SLC61A1, SLC66A1, SLC66A2, SLC67A2, SLC6A11, SLC6A8, SLC71A1, SLC75A1, SLC7A1, SLC7A2, SLC7A5, SLC8B1, SLC9A1, SLC9A7, SLC9D1, SLCO4A1, SLIRP,
SLK, SLMAP, SLTM, SLX9, SMAD2, SMAD3, SMAD4, SMAP2, SMARCA5, SMARCB1, SMARCD1, SMARCD2, SMC3, SMC6, SMCHD1, SMCR8, SMDT1, SMG1, SMG7, SMIM1, SMIM10L1, SMIM12, SMIM15, SMIM19, SMIM20,
SMIM24, SMIM26, SMIM3, SMLR1, SMOC1, SMOX, SMPD1, SMPDL3A, SMURF2P1, SMYD2, SMYD5, SNF8, SNHG16, SNHG32, SNHG33, SNHG7, SNORC, SNORD3B-1, SNRNP200, SNRNP25, SNRNP48, SNRNP70, SNRPB, SNRPB2, SNRPD1,
SNRPF, SNTA1, SNTB1, SNU13, SNX10, SNX13, SNX14, SNX17, SNX25, SNX3, SNX30, SNX33, SNX9, SOAT1, SOCS5, SOD1, SOD2, SORD, SORT1, SOS1, SOS2, SOWAHC, SOX12, SOX9, SP3,
SP5, SPAST, SPATA2, SPATA20, SPATS2L, SPCS1, SPCS3, SPECC1L, SPECC1L-ADORA2A, SPEN, SPG21, SPG7, SPHK1, SPIN1, SPINDOC, SPNS1, SPON2, SPOPL, SPPL2A, SPPL3, SPR, SPRED2, SPRING1, SPRY1, SPRY4,
SPTAN1, SPTBN1, SPTLC2, SPTSSA, SQLE, SQSTM1, SRCAP, SRD5A3, SREBF1, SREBF2, SRM, SRP14, SRP19, SRP54, SRP9, SRPRA, SRPRB, SRSF2, SRSF4, SRSF9, SSB, SSBP4, SSNA1, SSR3, SSR4,
SSRP1, SSU72, SSX2IP, ST3GAL2, ST3GAL4, ST6GAL1, ST6GALNAC4, ST7, STARD10, STARD3, STARD3NL, STARD7, STAT1, STAT3, STAU1, STC2, STEAP3, STIM1, STIMATE, STIMATE-MUSTN1, STK11, STK17A, STK24, STK25, STK35,
STK39, STK40, STMN1, STOM, STOML2, STRADB, STRAP, STRN4, STT3A, STT3B, STUB1, STX10, STX4, STX6, STXBP6, SUB1, SUCO, SULF2, SUMF1, SUMF2, SUMO3, SUN1, SUN2, SUPT16H, SUPT20H,
SUPT4H1, SURF1, SURF4, SUSD1, SUZ12, SVIP, SYAP1, SYNCRIP, SYNGR2, SYNJ2, SYNJ2BP-COX16, SYPL1, SYS1, SYS1-DBNDD2, SYVN1, TAB2, TAB3, TACC1, TACC2, TACO1, TADA2B, TADA3, TAF10, TAF6, TAF7,
TAOK1, TAOK2, TAP1, TAP2, TAPBP, TARDBP, TASOR, TASOR2, TATDN2, TAX1BP3, TBC1D10B, TBC1D14, TBC1D16, TBC1D20, TBC1D2B, TBC1D4, TBC1D9, TBC1D9B, TBCB, TBL1X, TBL1XR1, TBL2, TBP, TCEA2, TCF20,
TCF3, TCF7, TCFL5, TCOF1, TCP1, TCTN3, TDRP, TEAD1, TEAD4, TECR, TENT4B, TESC, TET1, TEX2, TEX261, TEX264, TF, TFDP1, TFDP2, TFG, TFR2, TFRC, TGFA, TGFB1, TGFBI,
TGFBR1, TGFBR2, TGFBR3, TGFBRAP1, TGIF2, TGIF2-RAB5IF, TGOLN2, THAP11, THAP12, THAP4, THBS1, THEM6, THOC6, THOP1, THRA, THSD8, TIGD2, TIMCC, TIMM13, TIMM8B, TIMMDC1, TIMP2, TIMP3, TINAGL1, TIPE1,
TJP1, TJP2, TKFC, TKT, TLCD1, TLCD3A, TLCD4, TLE1, TLE5, TLK2, TLN1, TLNRD1, TM2D1, TM2D2, TM2D3, TM4SF1, TM4SF5, TM7SF2, TM7SF3, TM9SF1, TM9SF2, TM9SF3, TMA7, TMBIM1, TMBIM4,
TMBIM6, TMC6, TMCO1, TMED1, TMED10, TMED2, TMED3, TMED4, TMED5, TMED7, TMED7-TICAM2, TMED9, TMEM106B, TMEM115, TMEM120A, TMEM121, TMEM123, TMEM127, TMEM129, TMEM131, TMEM132A, TMEM141, TMEM147, TMEM14A, TMEM14B,
TMEM14C, TMEM160, TMEM165, TMEM167A, TMEM170A, TMEM179B, TMEM181, TMEM183A, TMEM184A, TMEM184B, TMEM185B, TMEM192, TMEM198, TMEM201, TMEM203, TMEM205, TMEM214, TMEM219, TMEM223, TMEM230, TMEM243, TMEM245, TMEM248, TMEM250, TMEM256,
TMEM256-PLSCR3, TMEM258, TMEM259, TMEM263, TMEM33, TMEM35B, TMEM37, TMEM38B, TMEM39A, TMEM41A, TMEM41B, TMEM43, TMEM44, TMEM45B, TMEM50B, TMEM52, TMEM53, TMEM59, TMEM63B, TMEM64, TMEM70, TMEM87A, TMEM9, TMEM94, TMEM97,
TMEM98, TMEM9B, TMPPE, TMSB10, TMT1A, TMTC3, TMTC4, TMUB1, TMX1, TMX2, TMX4, TNFRSF11A, TNFRSF12A, TNFRSF19, TNFRSF1A, TNFRSF21, TNIP1, TNIP2, TNKS2, TNPO1, TNRC18, TOB1, TOB2, TOLLIP, TOMM20,
TOMM22, TOMM40, TOMM5, TOMM7, TOP2B, TOP6BL, TOPBP1, TOR1A, TOR1AIP2, TOR1B, TOR2A, TOR3A, TOR4A, TOX3, TP53, TP53I13, TP53INP1, TP53INP2, TP53TG1, TPCN1, TPD52L2, TPGS2, TPI1, TPM4, TPR,
TPRG1L, TPRN, TPST1, TPST2, TPTEP2-CSNK1E, TPX2, TRA2A, TRA2B, TRABD, TRAF3, TRAF4, TRAF7, TRAK1, TRAK2, TRAM1, TRAM2, TRAP1, TRAPPC1, TRAPPC10, TRAPPC3, TRAPPC5, TRAPPC8, TRIB1, TRIB3, TRIM25,
TRIM27, TRIM28, TRIM44, TRIM47, TRIM52-AS1, TRIM8, TRIP12, TRIQK, TRIR, TRMT112, TRNP1, TRPC4AP, TRPM7, TRPT1, TRRAP, TSC22D4, TSEN34, TSFM, TSG101, TSKU, TSN, TSPAN14, TSPAN17, TSPAN3, TSPAN4,
TSPAN6, TSPAN7, TSPAN9, TSPOAP1-AS1, TSR3, TST, TTC14, TTC17, TTC19, TTC3, TTC7A, TTL, TTLL12, TTLL4, TTR, TTYH3, TUBA1B, TUBA1C, TUBG1, TUBGCP2, TUFM, TUSC2, TWSG1, TXN, TXNDC11,
TXNDC12, TXNDC15, TXNDC16, TXNDC17, TXNDC5, TXNL4A, TYRO3, UBA2, UBA5, UBA52, UBAC2, UBALD2, UBB, UBC, UBE2B, UBE2C, UBE2D2, UBE2D3, UBE2D4, UBE2E3, UBE2F, UBE2F-SCLY, UBE2G1, UBE2H, UBE2I,
UBE2J1, UBE2J2, UBE2M, UBE2Q1, UBE2R2, UBE2S, UBE2Z, UBE3A, UBE3C, UBE4B, UBIAD1, UBL3, UBL4A, UBL5, UBL7, UBN1, UBP1, UBQLN1, UBR2, UBR5, UBTD1, UBTD2, UBTF, UBXN1, UBXN4,
UBXN6, UCHL3, UGCG, UGDH, UGGT1, UGGT2, UGT2A3, UHMK1, UHRF1, UHRF2, UNC50, UNC93B1, UNG, UPF1, UQCC2, UQCC3, UQCR11, UQCRC1, UQCRFS1P1, UQCRH, UQCRQ, URGCP-MRPS24, URI1, UROS, USB1,
USF3, USP1, USP12, USP22, USP32, USP36, USP48, USP6NL, USP7, USP9X, UXS1, VAC14, VANGL1, VAPA, VARS1, VASN, VAT1, VAV2, VCP, VDAC2, VEGFA, VHL, VKORC1, VKORC1L1, VMA21,
VMP1, VOPP1, VPS26B, VPS4A, VSIG10, VTI1B, VTN, VWA1, VWCE, WAC, WAPL, WASF1, WASF3, WBP1L, WDR1, WDR43, WDR45B, WDR5, WDR77, WDR82, WDTC1, WFS1, WHR1, WIPI2, WNK1,
WNT3, WRNIP1, WSB2, WTAP, WWP1, XBP1, XPO1, XPO5, XPO6, XPOT, XPR1, XXYLT1, YAP1, YDJC, YEATS2, YES1, YIF1A, YIF1B, YIPF2, YIPF3, YIPF4, YKT6, YLPM1, YME1L1, YPEL3,
YRDC, YTHDF1, YTHDF3, YWHAB, YWHAG, YWHAH, YWHAQ, YWHAZ, YY1, YY1AP1, ZBED1, ZBED4, ZBED6, ZBTB10, ZBTB35, ZBTB44, ZC3H11A, ZC3HAV1L, ZCCHC3, ZDHHC12, ZDHHC14, ZDHHC16, ZDHHC18, ZDHHC2, ZDHHC20,
ZDHHC24, ZDHHC3, ZDHHC4, ZDHHC5, ZDHHC6, ZDHHC7, ZDHHC9, ZER1, ZFAND2A, ZFAND2B, ZFAND5, ZFHX3, ZFP36L1, ZFP36L2, ZFP41, ZFYVE21, ZFYVE9, ZGPAT, ZHX1, ZHX1-C8orf76, ZIM2, ZKSCAN7-AS1, ZMAT3, ZMIZ1, ZMPSTE24,
ZMYND19, ZNF106, ZNF12, ZNF219, ZNF275, ZNF316, ZNF318, ZNF358, ZNF362, ZNF395, ZNF428, ZNF496, ZNF503, ZNF511, ZNF511-PRAP1, ZNF512B, ZNF580, ZNF581, ZNF593, ZNF639, ZNF652, ZNF655, ZNF664, ZNF672, ZNF706,
ZNF740, ZNF768, ZNF770, ZNF775, ZNF787, ZNF792, ZNF800, ZNRF1, ZNRF3, ZPR1, ZSCAN29, ZYG11B, ZYX
